GO term: ATP hydrolysis activity
Species: Candida parapsilosis CDC317
Database: Gene Ontology annotations
Description: Catalysis of the reaction: ATP + H2O = ADP + H+ phosphate. ATP hydrolysis is used in some reactions as an energy source, for example to catalyze a reaction or drive transport against a concentration gradient.
Identifier: GO:0016887
Synonyms: adenosine 5'-triphosphatase activity; adenosine triphosphatase activity; adenosinetriphosphatase activity; ATP hydrolase activity; ATP phosphohydrolase activity
Parent terms: is a ribonucleoside triphosphate phosphatase activity; part of ATP-dependent activity
Aspect: molecular function
Evidence codes: IEA electronic annotation

Genes annotated directly (1):
- CDC47 (DNA replication licensing factor MCM7): enables, IEA | contributes to, IEA

Genes annotated directly: enables, IEA (94):
ADP1 AFG1 AFL1 ATM1 BMS1 CAF16 CCC2 CCT2 CCT3 CCT5 CCT6 CCT7 CCT8 CDR1 CDR1B CDR3 CPAR2_102250 CPAR2_102700 CPAR2_103160 CPAR2_105400 CPAR2_108630 CPAR2_205140 CPAR2_205440 CPAR2_205610 CPAR2_206320
CPAR2_207430 CPAR2_208840 CPAR2_300720 CPAR2_303950 CPAR2_400300 CPAR2_401910 CPAR2_403840 CPAR2_405280 CPAR2_501100 CPAR2_501310 CPAR2_503260 CPAR2_600020 CPAR2_600730 CPAR2_603800 CPAR2_700030 CPAR2_703390 CPAR2_801020 CPAR2_801930 CPAR2_808970 CRP1 CTF18 DLH1 DYN1 ELF1 ENA2
GCN20 GDA1 HST6 KIP2 MDL2 MDR1 MLH3 MLT1 MODF ORC4 PIF1 PIM1 PMA1 PMC1 PMR1 PR26 PXA1 PXA2 RAD51 RAD57 RFC1 RFC2 RFC4 RFC5 RIX7
RLI1 ROA1 RPT1 RPT4 RPT5 RPT6 RVB2 SMC1 SMC6 SNQ2 SPF1 SRP101 SRP54 TCP1 TFP1 YCF1 YME1 YOR1 YTA6

Genes annotated directly: contributes to, IEA (5):
YCG1 BRN1 CDC54 YCS4 MCM6
